Disease: immunodeficiency 24
Species: Danio rerio
Database: Alliance of Genome Resources disease annotations
Description: A severe combined immunodeficiency characterized by impaired proliferation of activated T and B cells in response to antigen receptor-mediated activation that has material basis in homozygous or compound heterozygous mutation in the CTPS1 gene on chromosome 1p34.2.
Identifier: DOID:0111938
Synonyms: COMBINED IMMUNODEFICIENCY DUE TO CTPS1 DEFICIENCY; CTPS1-RELATED CONDITION; IMD24; SCID due to CTPS1 deficiency; severe combined immunodeficiency due to CTPS1 deficiency
Parent terms: is a autosomal recessive disease; is a severe combined immunodeficiency
Evidence codes: IEA electronic annotation

Associated genes (2):
- ctps1a (CTP synthase 1a): implicated via orthology, IEA based on CTPS1 (Hsa), Ctps1 (Mmu)
- ctps1b (CTP synthase 1b): implicated via orthology, IEA based on CTPS1 (Hsa), Ctps1 (Mmu)
